Organism: Homo sapiens
Source: Harmonizome dataset TISSUES Text-mining Tissue Protein Expression Evidence Scores
Set type: tissue
Association: protein-tissue associations from automated text-mining of biomedical literature
Measurement: association by text-mining

Genes (115):
CLEC1A, KIN, DGAT2L6, ABI3, GUSB, DNAJC22, AGPS, CSTL1, CSN1S1, LRBA, CMC2, ASNS, HMX2, MAP2K4, DYNC2H1, SNRK, LCMT2, CHURC1, IL13RA1, FANCD2, ADH1A, PGD, MAFF, NSL1, LRP4,
LDLRAD4, ATN1, RAB25, POLD1, NFYB, MNX1, DCXR, SPAG11B, HMX1, PCK2, MUC5B, KCNA1, ADGRL1, PCK1, H3-7, H3-3B, H3-3A, ALDOC, RAN, ALDOB, KCNA6, PPCS, ELF5, PON3, PDP1,
UCK1, UCKL1, SIM1, NFYA, SLC34A1, EHF, UCK2, ETFA, PC, ALDOA, BIRC7, DGAT2, NPTN, LXN, ELF3, LTB, HHAT, ADH4, NMS, HSPB8, DSE, UGP2, PON2, MYB, ACSL1,
NOVA2, APOLD1, KLK15, PGR, FDFT1, RAB3D, GZMM, GREM2, DGAT1, SCP2, PAPSS1, KCNA4, OSTC, PRODH, MARS1, PGM1, PIWIL1, CST4, MIR17, UBE2S, TPT1, TPI1, PER3, ECE1, GLUL,
SOD2, UBE2K, APRT, ZKSCAN7, ADK, SPTB, RNASE1, PNMA2, ITGA2, ODC1, FUS, SERPINB6, DLK1, SPTA1, GSR

Gene set: somatic embryo
An organized embryonic structure morphologically similar to a zygotic embryo but initiated from somatic non-zygotic cells. Under in vitro conditions, somatic embryos go through developmental processes similar to embryos of zygotic origin. (BRENDA Tissue and Enzyme Source Ontology, BTO_0001138)
